regulation of molecular function
Homo sapiens, Harmonizome dataset GO Biological Process Annotations 2015

Any process that modulates the frequency, rate or extent of a molecular function, an elemental biological activity occurring at the molecular level, such as catalysis or binding. (Gene Ontology, GO_0065009)

Link: http://amigo.geneontology.org/amigo/term/GO:0065009
Set type: biological process

Genes (2465):
INSR, NET1, HCK, TRIM38, RAPGEF1, PLK1, USP14, ABL1, PGAM5, NHLH2, PKN1, GPSM1, MAP3K9, RCC2, NFKBIB, TOR1AIP2, GATA3, ARHGAP33, ADAR, DENND6B, HSPB2, TAAR1, PPP1R14C, PTS, ADAM15,
ACAP3, TSKS, NKX6-1, HES1, FXYD5, GPSM2, CCNC, GRM3, MAP2K5, CDKN3, WFDC3, KCNE1, PPP1R14D, NEURL1, MED1, UTRN, TRIM23, ARRDC4, KIDINS220, FZD6, FXYD7, S100A8, ADAP1, JTB, SPTA1,
SPINT2, NPRL3, PPP1R3F, SRC, SERP1, DENND2C, URI1, PDE6G, PIDD1, SERPINC1, RBM26, CTDSP2, AGAP5, HOPX, NPFFR2, IRAK3, CCR7, GADD45A, FN1, WBP11, MAP2K6, RASAL2, PRNP, CASP2, PLIN5,
CRTAC1, PROS1, HSP90AB1, TNNT3, NCOA2, ZER1, SOD2, CRK, ITGB2, GSTM2, ZFYVE1, PSMB8, LATS2, EVI5L, LAMTOR4, ADCY5, DNAJC3, NEK2, NEDD4, FFAR1, PPP2R5B, NPNT, RWDD3, GABARAPL2, PLA2G1B,
DOCK4, PRKCD, CEMIP, CCN1, CD2BP2, RGS20, KCNAB1, SFRP5, HRH1, EBF2, ADIPOQ, CACNA1D, TRAF1, PPEF2, AGAP1, RNF180, NOTCH1, TAF6L, ZEB2, LMF1, ARFGEF1, TP73, SFN, FOS, PER2,
CCL5, PHACTR3, TRIM8, TAAR5, ADRB3, RGL3, CDK7, ACD, ITPR2, PDIA5, CACNG5, FBXO5, LOC101060376, NEUROD2, DSTYK, RNH1, ARHGEF19, ASIP, MGST2, NME1, HHEX, ABCE1, CKS2, DOCK1, WNK2,
ARHGAP21, ZNF675, MYO9B, TBC1D10A, CREBZF, NEK10, NRG3, MOS, TUT4, FTMT, SPAG9, R3HDML, CARD10, RANBP1, EP300, ARHGEF10, ALDOB, RIC1, CSRNP3, WNK1, TAAR2, GPC3, PPP1R2, SPRY2, CLN3,
RAB3IL1, RGS7, IGFBP3, PPP1R17, PRKD1, SERPINB8, DCTN1, PSME1, MAP4K5, FGFR2, RP2, GATA1, CDK12, NUAK1, PCID2, SYNGAP1, TRIM5, PPP2CA, HAND1, CREB1, FOXH1, NSFL1C, MAPRE3, EIF2B3, APOA5,
PPP1R15A, RPS27A, MPHOSPH10, EIF4A2, TRAF3, DCP1B, BAX, MEF2C, ARL6IP5, STK4, SERINC1, LAT, MACROH2A1, CBLC, PPP1R9B, PPP1R11, ITIH6, RAN, ARL2, NIFK, GPI, MMP16, TRIM32, SRI, CTCF,
PSRC1, PREB, RALGPS1, PRKCB, INCA1, MAPK8IP1, PSMD5, PRKAR1A, S100A1, VIPR2, PSMD8, EPHA1, IQGAP1, CNST, EPB41L5, RGS13, INPP5K, RAPGEFL1, NEK5, WIPI1, CTTNBP2NL, MT3, ZC3H12A, FCER2, TOR1AIP1,
CARD16, OBSCN, JSRP1, RUNDC3A, TLR3, MAP2K1, CDC42SE1, CYTH4, CD46, GLRX, NOXA1, CDC42, CCKBR, ZBTB17, ADORA2A, RAP1A, SERTAD1, RGS10, BICD1, CACNG4, IPO5, STRADB, ELFN2, SERPING1, TBXA2R,
NKX2-2, PRDX3, MYOCD, RPTOR, WFIKKN2, PSME2, TTN, PPP1R3B, SH2D3A, TBC1D3H, TBC1D19, EPHA3, CYLD, AGAP9, NR1H2, ERP29, CDKN2D, TBC1D25, CST1, DDIT3, SERPINA11, TRIB3, OAZ3, SLAMF8, PPP2R5E,
ALDH1A1, SOX2, PNLIP, RFNG, CDK9, SPOCK1, CCL11, PRKCQ, TWIST1, FBXO7, RIC8B, RPS6KA1, PRKCE, ELMOD1, CABP1, IL24, CMYA5, WAS, NLRP1, MS4A2, EGLN1, RELA, CCL8, PLA2G5, S1PR4,
MSX2, WDTC1, PLEKHG5, CIDEB, SNX9, TRDN, ARHGAP20, EDF1, LMNA, SPINT3, GAPVD1, SHC2, MYL4, P2RY11, DNAJB6, TRIB1, BCL2L13, TBC1D1, NLGN1, CEBPG, NIPSNAP2, SGK2, MTOR, TAF12, CCNB2,
OPRM1, ZNF622, CLOCK, CSNK2A1, EFNA1, JPH3, AGER, ARFGEF2, MITD1, AHCYL1, TFAP4, PSMD4, IQGAP2, CXCL8, SPINK2, CNOT9, BLM, SFRP1, RANBP10, ARRB1, MYO9A, ADCY2, COL4A3, ACR, CNR2,
CLPS, MAP2K3, LHCGR, PPP6R1, ATP6V0D1, CDC14B, DLG1, MINK1, DMPK, RALGPS2, TFPI, IRAK2, PPP1R10, ARHGAP4, ISL1, AGAP3, PARM1, PSMB7, ZP3, SPRED3, DOCK8, PINLYP, WFS1, ADCY9, FER,
DENND5B, FHL1, PALM, RTKN, AIM2, ARHGAP6, MDFIC, GSK3A, CHRM5, LDLRAP1, GCKR, CNOT6, CD81, KISS1R, RPGR, CRIPAK, CYP27B1, WNT7B, GMFB, RGN, TBC1D21, FXYD1, PEX19, SETD6, CMKLR1,
GZMA, PELI1, PILRB, GADD45G, TPP1, PRKCA, SYNGR3, BAG4, TLR9, ANO9, S1PR2, RARA, DNAJB11, RABEP2, VDR, RGS5, PLAUR, BTBD1, HERC2, SRGAP3, HIPK3, SERPINA4, CSTL1, PSMB3, CLSPN,
DENND2B, HMSD, PSME4, PML, DOCK2, APOA1, ADCY7, MDFI, MBTPS2, PDE1A, TNFSF4, TAOK3, FGF13, BCL2, MAP3K3, LOC101060321, PIK3CG, PI16, RAPGEF6, LXN, SCN2B, HYAL2, TARBP2, TNFSF11, TIMP4,
PPARG, BCAR3, RAF1, MST1R, WRN, SUFU, LTF, TRIM37, PFKFB2, ERC1, TAF6, AIDA, TGFB2, KCNJ1, CST4, CCL3, DIRAS2, CCDC88A, FLNA, RECK, SFRP2, DENND5A, TNNC1, CASP1, BOK,
DUSP6, TRIM40, BCR, RAPGEF5, RALBP1, MSH6, ZGPAT, ADAM8, TSHR, SGSM2, CDK5R1, PPP1R12B, OXA1L, MAPK8IP2, ANAPC10, GCLM, ASNS, IGF2, POPDC1, ITK, NOD1, IL13, MAPK9, RAP1GAP, ARHGAP45,
BNIP2, LYPLA1, SERPINB4, PARP16, PPARGC1A, RACGAP1, YWHAB, LEF1, RGS1, TSPYL2, IFT57, DPH3, DOCK10, HEY2, PTPA, CASP7, ALOX12, GSTP1, DENND6A, MAPRE1, AHSG, HEY1, DOCK11, CRKL, AGRN,
CARD17P, UMODL1, VAC14, TRIM22, AKAP9, CRIM1, FZD5, PRKD2, PKP4, ACAP2, VAPB, MMP24, ARHGAP29, CDC25B, HACD3, TXNIP, ATP2B4, TRIM31, ELFN1, PLN, ADRB1, TIMP1, IQGAP3, B3GAT3, ARHGEF17,
FGD1, RAP1GDS1, NEUROD1, CRY2, TXN, TBC1D5, CACNG3, CISH, PPP1R36, PDX1, SNF8, ASIC2, RLIM, PPP1R37, TRPT1, SOCS7, FZD8, NBN, CEBPA, PAPLN, CDC27, PSEN2, CLPSL2, NRP1, PXN,
ARHGAP22, UFL1, APOC1, MMD, ARHGAP10, BCL10, ARHGDIB, MAP3K12, NOX4, MAP3K5, ASAP1, RGS4, HGS, WNK3, IGFBP1, GRM5, HTR2A, PLA2G10, STK11, DUSP21, TBC1D16, GIPR, NLE1, RABEP1, DOCK5,
CDKN1C, WFDC8, A2M, RALGDS, ECT2, BTAF1, PLAA, MAP3K15, TCAF1, SPINK13, BRD4, BIRC7, FKBP15, HRH4, DUSP10, ARHGDIA, DENND4B, RGS12, DIRAS1, ASAP2, RB1, PTN, SOX7, HERC1, ARL2BP,
CXXC1, TPM1, SIRT1, PHPT1, SIPA1, RRP1B, MAS1, PLEKHG4B, PLEK, NFKBIL1, MIA2, ADRM1, CAMKK2, CR1, PAX2, MYDGF, ANAPC2, GUCA1A, ARHGAP11A, DGKZ, STMN3, EVI5, SSBP1, NMUR1, CRBN,
NTRK1, SH2D4A, PKIB, FGD5, PRKCG, GPER1, MAP3K6, NKX3-1, CAND1, FLACC1, EIF2AK2, IL7, ADORA2B, ARL1, XBP1, PPRC1, CHM, ARRDC3, SERPINF1, SOS1, GPRC5B, GLP1R, GNG7, GMFG, CAP2,
HSPA5, PSMD6, NR0B2, MET, IRS2, KIF14, CYTH3, SUMO1, MTCH1, ABR, GUCA1B, ARHGAP27, TERF2IP, SIGIRR, CABIN1, RIMS1, CACNB2, RELN, P2RX7, PLXND1, ARHGEF28, JUN, HSP90AA1, PPP1R26, TBC1D9,
ARHGAP30, BIRC3, RNF41, CTHRC1, CTSH, WDR81, MAP3K8, DUSP19, PPT1, RGS3, FOXP3, EDA, CIB1, PPP1R7, ECT2L, SLIT2, BRAF, RUVBL2, NPR3, CARD11, CSRNP2, BIRC8, GRM7, EPHB3, CYTL1,
VEGFA, ATP1B1, CST2, SERPINI2, NGEF, PDE4B, GRPEL1, CENPE, PSAP, HTRA2, VTN, FOXA2, TMBIM1, DNAJC10, TWIST2, MRE11, F11R, EDN1, MAPKAPK2, ADRA2A, KCNJ11, PDE5A, DNAJC24, TAB1, ITCH,
MAP3K4, SSR1, CD24, MAT2B, CASP3, SCGB1A1, USP47, SLC9A1, MMP9, ANXA3, ANGPT4, NDFIP1, CDC26, RASIP1, PSMA2, MALT1, UBXN2A, HEYL, TMEM225, IFI27, HSPB1, PRKG2, TBC1D14, TLN1, NFKBIA,
HMGB2, BST2, MCF2L, AVPI1, PDPK1, SMAD7, FOXL2, CDK5RAP1, TAB2, GCH1, MAP2K4, C1QTNF2, AGT, ANXA5, TAAR8, PCNA, HIF1A, GRK2, ARHGAP25, ATF4, ADCY3, GPR161, RASA1, BTRC, GSG1L,
FZD4, CACNB4, LAMTOR3, CACNG2, CCS, RGS11, GALR2, CASP9, NLRP12, KRIT1, FXN, MNAT1, RBL2, MAPK11, RNF207, NFAM1, AURKA, EIF2B4, PPP1R8, HEXIM2, SESN2, CCNB1, MARF1, NRAS, GLA,
CCDC8, RASGRP4, ZFPM1, WFDC2, MAPK14, TRADD, HTR4, EGFR, TESC, GPR87, ITGB3, CST8, TBC1D15, AURKB, TAGAP, DUSP18, CCN2, SET, SMYD3, SHH, ALK, WNT5A, TAOK2, RABGAP1, RASA2,
PDGFRA, APOH, NR0B1, FPR1, SRF, SH3BP5, ARHGEF3, IL4, DBNL, AVPR1A, RABGAP1L, SPINK8, PPP1R16B, GPLD1, UBE2I, GRPEL2, LTB4R2, CHN1, IRF4, GDI2, PLEKHG7, TNFRSF10B, PRELID1, PPP2R1A, TSC2,
ANK2, ARHGEF2, PLA2R1, RASGRF2, MTPN, DUSP14, ARHGEF38, ARHGEF9, PSMB9, SMARCD3, CPAMD8, CIMAP3, FSHR, SERPINE3, CAPRIN2, ARHGEF40, FZD10, ANKRD33, GTF2F1, PSMD7, LPAR1, MAP3K21, P2RY12, NGFR, NRDC,
PSMC2, EIF2B5, DOCK6, DAP, SMPD1, PDGFB, MAGEC2, ARHGAP8, NOS1, APOC2, PSMA3, NEDD4L, DDRGK1, MMP14, CAMK1D, LHX2, SLPI, SPRY1, PDGFC, DIABLO, PRKAB1, ITSN1, PSMA5, GPSM3, CCR2,
MISO1, HRAS, EPM2AIP1, GPS2, PRMT2, KAT2B, PSMB5, SENP2, ANKRD27, WNT2, BCL3, KCNRG, NEUROG3, C5, GUCA2A, INS, COL7A1, RPS27L, FGF16, NPM1, ANP32E, PRMT8, LRP8, MAPK12, PTK2,
ARHGEF10L, PPP1R14B, NR4A2, TGFB3, UHRF1, PMAIP1, GNAT1, DNMBP, FOSL1, MGMT, RGS17, NOXO1, PRKCZ, GSTO1, GHR, PSMA6, LMTK2, BAK1, LRRK2, OAS3, CTBP2, PPP1R35, TRIAP1, DUSP5, RACK1,
MADD, ERBB2, PTPRF, UNC119, UBE2L3, APLP2, CDH3, TNFRSF4, ITIH5, VRK3, GH1, CAV2, PRPSAP1, KCNIP2, RFK, SERPINB6, PLCB1, CERS1, PIK3R1, AMBP, ARHGEF12, ITIH1, PIK3CB, CTSS, TMBIM6,
LCK, RENBP, CDC20, AQP1, UCHL5, MMP15, TIAM2, SHC1, TRIM62, MSX1, DBNDD2, CNPPD1, JPH2, WNT3A, FXYD3, NTF3, TBC1D24, DMD, ARHGAP17, PSD4, DOK7, RASGRP3, TP53, ANAPC7, LFNG,
PDE1B, USP7, RASGEF1A, RAB3A, ADORA3, CTH, CCNYL1, EDN2, CCND3, EGF, PLAU, PIK3R6, BCL2L12, SERPINB9, P2RY13, STK3, SRA1, SOCS6, MAGI3, F3, NES, CCNE2, ADD2, FAS, UBC,
RANBP2, TRPC6, STRADA, RGS18, PSME3, DNAJB9, SH3BP4, KNG1, BCCIP, LCP2, GCGR, DUSP4, PDCD6, HDGF, CHORDC1, RPS2, AGAP6, ITIH4, STK38, PPP4R2, NEUROG1, ADCY4, TFAP2B, SOCS4, RIC8A,
AGTR1, AXIN2, GPIHBP1, HRG, RGS2, SERPINF2, LCN1, RANGRF, CCL2, TAX1BP1, SSPOP, GREM2, ATF2, NQO1, MAP3K20, ID2, ARHGAP12, FGFR4, SERPINB11, CDKN2B, DAB2IP, CCNT1, PSMC6, DENND1C, MAPK3,
VPS9D1, KCNE2, USP44, PKD2, AVPR1B, LEPR, PIK3R3, STARD13, PPP2R5C, UBE2C, TERF2, PYGO2, PRKAG2, GFPT1, RGS22, CST7, HERPUD1, BEX1, RGL4, MCF2L2, DOT1L, TIRAP, RAP2B, APBA3, DPM2,
SERPINA7, CUL1, DENND2D, INTS1, DBF4, JPH4, ACVR2A, F2R, SPRED1, CDK4, CRIPTO, CKS1B, NDUFA13, PSD3, TBC1D13, PAK3, FAM13B, PRKACA, NDP, TRAF2, GBF1, BMP2, CCNA2, ADRA2B, DAPK1,
RASGRP2, CXCL1, PSMD1, RFC1, CDK5, PDCD10, TEX14, TICAM1, COMMD7, TSG101, GALR1, PIF1, TIMP3, PCP2, RCAN2, ACVR1C, CAT, MMP17, HRH2, WNT10B, SERPINB1, PPP1R1C, PRKACG, NLGN2, TNFAIP3,
GADD45B, GNA13, FXYD2, SMARCA4, NPM2, IFIT2, LIMS1, TXK, SH3RF1, STARD8, AMOT, DRD5, BID, ARHGAP23, LAMTOR2, CYP1B1, SNCB, CCL21, MAPK1, TMEM64, ATF3, CNR1, BCAS3, GHRHR, LAX1,
RCBTB2, AGAP4, PSMB4, CCL24, NLRC3, TNKS, RAP2C, ITGB1BP1, CTSA, RIPK2, PYCARD, MAPK7, TNFSF15, SORL1, HMOX1, PARP1, CASQ2, PKIA, ZFYVE28, XDH, PSMA7, RASGEF1C, CARD8, EPHA4, BIRC2,
C5AR1, PEBP1, LYN, COMMD6, TIAM1, RSU1, CCM2L, ANGPTL3, SERPINA5, ZIC2, NOG, CLN8, RAB3GAP1, AZIN1, APP, ACAP1, DRD2, PDE6D, ARHGAP24, SYK, BUB3, ERCC6, GIT2, CRADD, DRD4,
TIPRL, MVP, PPP1R42, PFN2, CYFIP2, RASGRF1, SMAD2, UCHL1, PXK, UGT1A7, MEFV, MAP3K2, NSMAF, TIMP2, FGD2, TNIK, CARTPT, GSN, SPINK4, PSMD12, PRKAB2, PPP2R5A, MAP3K1, SKP1, SOD1,
NRK, NKX2-5, CDK2, PSMC4, NCF4, SERPINE1, ARHGAP9, NEUROG2, TDG, MAP4K1, CDKN1A, UACA, TRIM34, CAST, RASAL3, DUSP26, ADRA1A, RAPGEF4, NLRC4, GMIP, GRXCR1, FGFR3, GCHFR, TGFBR3, CCNH,
MLLT1, ARHGEF7, CDKN2C, PDGFRB, FGR, NLRC5, EDNRA, CD40, PPME1, EXTL3, FGF23, FABP4, ZNF431, CDC25A, ZCCHC9, PLCG1, PDC, ATP1B2, EGLN3, NF2, KIT, RAPGEF2, EPS8L2, PINK1, CRYAB,
SH3BP1, CCNT2, PSMB11, SERPINH1, GARNL3, TBC1D10C, PRKAR1B, TNXB, IL5, NEK1, SRPRB, APH1B, DHCR24, HGF, GPX1, DLC1, DLG4, CAV1, CD4, SOCS1, KDM5A, VIL1, DENND1A, TLR6, LRCOL1,
ID3, PCSK9, S100A9, SERPINB10, VAV3, SBF2, CASP10, CNIH2, ELMOD2, WWTR1, DDR2, PTCH1, CHRM3, IL10, SETMAR, TNFSF18, GNB5, UGT1A8, SPINT1, PLCE1, PIAS4, KALRN, PTPRN2, CHCHD10, PAM16,
BCL2L10, WNT9B, DRD3, IGBP1, CSTB, MAP2K7, ATP7A, SMAD3, TBC1D22A, SYTL2, RGS8, CFLAR, ANAPC1, ELP4, THY1, SIAH2, CDK5R2, ANKRD54, AHNAK, RIMBP2, MRTFA, AGAP11, DPEP1, RGS21, AFAP1L2,
DNMT3L, S100A12, RGS6, ITPR1, TRIM15, PLCB2, ITPR3, VIP, GOSR2, SEC31A, CAMK2A, BIN1, APH1A, SP100, PTGIR, ITIH3, TATDN2, HIP1, S100A10, IFI6, DBF4B, GABBR2, RPS3, ARAP3, STUB1,
FARP1, WFDC10A, PPARA, CSTA, NCK2, WNT1, KRAS, FXYD4, TBC1D10B, OCRL, NEIL1, ABI1, TCF7L2, PPP2R3A, CHTOP, YBX2, AGAP2, ILK, CST9L, MAPK8IP3, CD27, MSH2, SIN3A, MAPKAPK5, COL28A1,
TBC1D26, KDM1A, COA8, PRKCH, SOX11, RNF31, DEPDC1, EDN3, SAG, SKI, CACNB3, DENND3, SDC4, GIT1, LTC4S, ARHGAP18, PDCD4, TNNT2, IGF1, LAMTOR1, CASP14, PROK2, GUCA2B, RSF1, OXSR1,
ARHGEF39, PITRM1, MEPCE, FARP2, RASGEF1B, PRKN, NFKBID, OPRD1, DUSP1, DUSP3, IFI16, RBL1, RBCK1, RGS9, CAMSAP3, IGF1R, FGF18, ANKLE2, PKHD1, CAPN3, CDK1, BHLHE40, FZD1, PITX2, ZDHHC21,
LPAR2, CDC16, FURIN, GOLGA2, MAPKAPK3, MAVS, FKBP1B, SLX4, SMG8, ELL, CDC25C, TLR4, EPS8L1, VAV1, LATS1, RPS6KA5, SPOCD1, NHERF4, CUL7, SCN1B, TRIM13, TBC1D20, ADCY8, SPRED2, C1GALT1C1,
ATP1B3, SIPA1L3, SRGAP2, DEPTOR, PRKAG1, FEM1A, PSD, SERPINB13, SPINK7, LRP6, SH3BGRL3, NOS1AP, RLN2, GCG, KEAP1, BIRC6, CCL23, STOM, RHOH, CASP8, CAMK2N2, RAD50, APAF1, ARPP19, SHANK1,
MASTL, TGFBR1, CDKN1B, TRIM26, CHP1, HSPBP1, POR, FETUB, ARFGEF3, STIL, SELE, NTRK2, KDELR3, TSC1, FICD, RIN3, AXIN1, MMD2, HTT, PTHLH, TBC1D8B, MICAL1, ATR, SPDYA, CLPX,
REST, SERPINB12, ITSN2, FADD, PRKAR2A, KCNE5, RGL2, AKTIP, TBC1D12, KNL1, ANGPTL4, TBC1D2, HEXIM1, GRM4, RIGI, PDE4D, RASA4, RASGRP1, FAF2, GREM1, EFNA5, PRLR, WASL, SERINC5, PLCL2,
ACTN4, PSMD2, PSMB2, H2BC1, DIRAS3, FNTA, COPS8, GPS1, LIMK1, SERINC2, PERP, EREG, SPATA13, CCNE1, BCL2L11, ALS2, DYNLL1, CASP8AP2, ANXA4, LLGL1, MAD2L1, AHSA2P, CD44, ADD1, NODAL,
NLGN3, FZD2, EPHA5, CARM1, FEM1B, PTGIS, TERT, ANP32B, GDNF, AGAP7P, TBC1D9B, SERPINB5, ARHGAP32, PTPN1, NFKB1, TLR2, PI3, NRG1, PFKFB1, FGF2, KLHDC3, GNA15, USP17L2, ADARB1, SEPTIN2,
BMP4, GDPGP1, CSPG4, USP33, ZFP90, PTEN, SMAD4, PDCD2, GNAL, SLN, YIF1A, HPN, NOSTRIN, PRKRA, TOPORS, OAZ2, NF1, CCK, RASA4B, OGT, ANAPC5, RGCC, DVL1, CEP43, MBTPS1,
TRIM25, HRH3, TRIM52, SGSM3, SNX13, PSMA1, PLEKHG1, RAB3GAP2, RCAN3, MED25, MEN1, CCNA1, EDA2R, ANGPT1, PSMD14, EIF2B1, SENP1, PCSK1N, NETO2, ARHGAP1, ARHGAP44, PSD2, PRDX5, TBC1D17, TMED2,
DAOA, PLK2, ID1, LRPAP1, DNAJC1, NHERF1, DENND2A, EIF2S1, TRAF6, PPP2R2C, ABRA, SERGEF, YWHAG, GUCA1C, TGFB1, MDM2, ANAPC4, PPP1R1A, MON2, TBC1D4, CCNL1, ENSA, PPP1R3G, PPP4R4, UBA2,
CARD18, MIF, RASAL1, RPS6KA4, ADRB2, ZNF16, DELE1, P2RY1, UBE2S, JMY, PPP1R14A, FBXW7, PSMB10, STK39, CACNB1, GRTP1, MAP3K13, CYCS, FIS1, ACVR2B, CHRM1, IRS1, IPO7, HDAC5, ARFGAP2,
ARFGAP3, ARID5B, LOC102723859, SH3RF2, DLG2, KLF4, ATP6V1H, YWHAH, SPHK1, SHANK3, TGFA, SHOC2, DENND1B, NGF, TPM2, GALR3, ANKRD42, OTULIN, CD74, HRC, FAM162A, LPAR3, TGFBR2, BMP7, SERPINA12,
RCVRN, FAM13A, IKBKG, RAB3IP, PDE1C, POT1, TMEM132D, PSMC1, WFDC10B, RAG1, CAMK2D, SZT2, DNAJA1, CRACR2A, CRH, PPP2R3C, PINX1, NCK1, DUSP22, CALCA, EDNRB, CDK5RAP3, FLT3, PSMB1, TRAF7,
CALCR, SPINK6, ANAPC11, TRAF4, PDGFA, FOXA1, ARHGEF26, NOL3, PPP2R2B, SIRT2, CPN2, DUS2, RCAN1, GTPBP4, FASLG, MAP3K7, SPRY4, SOCS2, PON1, ERRFI1, NR2F2, MYO1D, ARAP2, PIM1, RABGEF1,
RYR2, PTPN11, BAMBI, UBXN2B, TAB3, ARFGAP1, SMARCB1, UBE2N, PRKRIP1, RIPK3, CSK, PTPN6, TRIM21, EEF1A2, PPM1E, PLEKHG2, CCNG1, PLSCR1, BUB1B, FOXS1, JUP, WFIKKN1, SYVN1, ADCYAP1R1, ARHGEF5,
PAQR3, MAP2K2, ZNF462, DYNAP, MAP3K10, CDC42EP2, ARAP1, DUSP2, PAK1, IRAK1, PHACTR4, GPR21, FZR1, NOD2, PLXNB1, PHACTR2, ABL2, PROM2, CDON, GTF2A2, OPHN1, GSK3B, BCAP31, IL1RN, SOS2,
YWHAE, THBS1, ACOD1, SPR, ARHGAP26, DUSP7, SPINK1, ANOS1, SOCS5, PI15, NTRK3, RGP1, PKD1, ARHGEF6, EPB41, MYC, RHEBL1, SBF1, FLT1, CHI3L1, CDKL5, GNAI2, ARHGEF18, PARK7, SPOCK3,
UGT1A1, NPRL2, CDH1, MTMR9, CACUL1, PAK2, GPATCH2, CD109, LRP5, GNAI3, NPPA, NLRP3, IL1B, GBA1, PRKG1, PTPRJ, ACE, MED16, GLIS2, WRAP53, MYL3, TLE5, KNDC1, RIN1, UBB,
EIF2AK3, SERPINB7, STIM1, UBN1, RCC1, HSPA2, PLEKHG3, ECM1, ARF4, DENND4C, CTSB, SIPA1L2, DUSP12, SLC27A1, ANG, SMO, DVL3, CACTIN, HDAC2, FKBP1A, PCOLCE, NOSIP, CHRNA3, CDKN2A, TOM1L1,
PDIA6, GOPC, AVPR2, HMGB1, DNM2, RGS14, CST9, ABCA7, PPM1F, WFDC13, GDI1, CRTC2, RASA3, COL6A3, PRKCI, SERPINB3, FBXO8, SIPA1L1, PROX1, FKBP14, SFRP4, GAL, TAF7, MUC20, RHPN1,
CCNQ, CAB39, PSMB6, HOMER1, UBE2E1, RGL1, ADORA1, NR1H3, AKIRIN2, AMBRA1, WAPL, TNF, ARHGAP11B, SPP2, PRPSAP2, EPHA7, PSENEN, TRIM14, SCN3B, TPX2, BAD, TBC1D30, MAGI2, ERBB3, EPHA8,
PIK3R5, NCOA3, PREX1, BTK, GTF3C4, GPR55, SERPINI1, GRM1, PLCL1, PSMD9, SNCA, TNFSF10, MYO5A, FBLN1, TCF3, ARHGDIG, HJURP, EZH2, ARHGEF33, HYOU1, FRS2, WFDC1, EDEM1, GNAO1, GAB1,
XCL1, AKAP6, DLG3, RIPK1, STK36, SRGAP1, SLC7A14, MAPK10, ARHGEF1, PDE6H, AHSA1, AR, TRIB2, FGD6, VLDLR, ECSIT, ACER2, DUSP8, CHML, CAP1, PSMD11, BAG5, RALB, APOA2, SERPINA9,
MAP4K2, MAGED1, PRMT7, HMGCR, ATF6, ZFP91, ARHGAP31, IQSEC2, CD300A, SRPRA, ADCYAP1, SRCIN1, PPP1R27, PIK3IP1, WNT11, AKT1S1, RAP1GAP2, HTR2B, PDCD5, APC, LMTK3, SERPINA1, APOC3, PROK1, CNIH3,
PCDH11X, DOCK3, SERPINA10, ADAP2, RGS19, EPO, UBASH3B, TFPI2, ACTN2, ANXA1, PCIF1, NDEL1, TNFRSF10A, PLEKHG4, TCEAL7, ALOX5AP, ARHGAP15, IBTK, NLRP2, AZIN2, PTK2B, SH2D3C, AKAP13, PIK3R2, EIF2B2,
KAT6A, AVP, ATP1A2, BEX3, DHFR, FAF1, GABBR1, CRHR1, IL6, OAZ1, TENM1, SNX6, FNIP1, PKMYT1, CALR, NCSTN, PTX3, TRAPPC1, CSF1R, PCOLCE2, CPEB2, PIK3CA, METTL21A, NFKB2, GPR52,
CRTC3, MARK2, NOS3, MYBPC3, CHN2, TNFRSF11A, NHEJ1, TRIM27, MFNG, RABIF, LAMTOR5, ARHGAP42, COMMD1, DENND4A, WEE2, PRKAR2B, MAPK8, ACSL1, RFFL, SBK2, MSH3, CDC23, SASH1, FCER1A, PLXNB2,
CAMK4, PSEN1, ADCY1, CLPSL1, CSF3, TRAF5, MTDH, DOCK9, HSPE1, GM2A, HERC5, ADCY6, JAK2, GRHL2, DAXX, CHP2, CHRM4, ARHGEF37, CACNG7, FABP1, CSF1, CSN2, PSMC5, TP63, CCNY,
TAOK1, PPP1R12A, DAB1, ARHGAP19, CCAR2, CTNNBIP1, DIS3, MID1IP1, CLIC2, CCNB3, DUSP9, C3, CCND1, KITLG, ABHD5, DDX11, RNF25, JPH1, FGD3, PHACTR1, NUP62, ZP4, DAB2, MCF2, SLC11A1,
PRKACB, CYTH2, NAIP, PPP6R3, LRP1, GAS6, COX11, ICAM1, STING1, TNFSF14, CRB2, SERPINA6, HAP1, PPARGC1B, HAND2, PKIG, PEX14, TSSK4, MAD2L2, GHRL, ELP3, ARHGAP35, XIAP, CCL26, PLEKHG6,
PLPP3, TERF1, MAP3K11, BRMS1, GPD1L, CCNL2, CHUK, DGKI, BMP2K, IQSEC1, AGTR2, CSNK2B, CLU, PICALM, PPIF, GFI1, CST3, SFI1, ARHGEF25, P2RX1, FGF1, ARHGEF11, PSMA4, HDAC4, PSMA8,
TAF3, SCN4B, AJUBA, PPP4R1, MUL1, ALS2CL, AKT1, TRAPPC4, IFNG, ASAP3, RANGAP1, GTF2H1, RAB7B, PSMC3, ITIH2, RINL, TCAF2, TNNI3, WNT9A, ROBO1, PRKAA1, SAA1, TBC1D8, SCARB1, PLXNB3,
ITGA4, BECN1, SEMA4D, MYH6, SGK1, CST5, IFIT1, RPS6KA3, SMAP1, FOXJ1, FGD4, ITGA1, ERCC2, APCS, ACADVL, SERPINB2, SOCS3, HP, TBC1D22B, PTK6, CAMK1, AIP, ITGA2, SPINK9, CST6,
ADAM17, NOS2, PIN1, WWP2, SERPIND1, ANK3, DUSP16, TNFAIP8, STIM2, CARD14, MAP3K14, CRHBP, EMP2, PAX7, ELANE, TBC1D2B, DDX3X, ATP5IF1, DEPDC5, TPD52L1, ADRA2C, PREX2, STX4, TAAR6, TMC8,
TBCD, ARHGEF15, TP53BP1, DEPDC1B, CCL19, ARHGAP5, WFDC12, PTPN3, VCP, HMGA2, SNAPIN, MIDN, SERPINA3, PSMF1, CXCL10, SCG5, PLCG2, IKBKB, PTTG1, CAV3, PYDC1, SMAP2, HABP4, UCN, ESR1,
NMUR2, CCND2, ASPH, RNF34, PPP2R2A, AIFM1, BIRC5, PCBD1, PFN1, UBA52, TEK, ESR2, ELP1, BAZ1B, TRIO, ERN1, RGS16, VAV2, FGF12, RAC1, CYP2D6, CDC6, CAMK2N1, E2F1, NCKAP1L,
PSMD10, PSMD13, APOE, CCNK, PPP2R5D, CYTH1, C14orf39, FGF10, PARP10, SERPINE2, USP6NL, MTCL1, SPINK14, ADAM9, NDFIP2, CFTR, PLA2G6, SORT1, RIN2, HIPK2, OPRPN, PTPRC, FGFR1, CACNG8, AFDN,
CRTC1, VANGL2, PPP2R2D, CHRM2, HSPD1, DNAJB1, IQSEC3, CST11, PSMD3, MID2, PPP1R1B, MAP3K19, UBE2D1, SAE1, ARHGAP36, RAPGEF3, SNX18, KMT2A, SPINT4, BRCC3, HSP90B1, ARRB2, DVL2, TNK2, WFDC5,
MBIP, CDC37, GRM2, HDAC6, GNAQ, SPAG8, SPINK5, SLAMF1, AMH, GNG3, EPGN, XRCC4, CXCR4, ANXA2, DRD1
